Organism: Schizosaccharomyces pombe
Source: Gene Ontology annotations
Aspect: molecular function
Evidence codes: IBA biological aspect of ancestor; IEA electronic annotation; ISS sequence or structural similarity

Genes annotated directly (1):
- irc3: enables, ISS

Genes annotated directly: enables, IEA (10):
dbp3, upf1, chl1, rad15, dbl8, rqh1, hrr1, dna2, SPOM_SPCC737.07C, sen1

Genes annotated directly: enables, IBA (6):
cdc28, dhx29, dhx37, prh1, prp43, ucp12

Further genes annotated to more specific terms (54):
pku80, mgs1, mrh5, dbp9, mcm2, mcm6, rvb2, has1, rrp3, mss116, dbp7, dbp10, brr2, ski2, dbp6, gih35, tif1, mtl1, ddx27, dbp5, sum3, mak5, fml1, SPOM_SPAC694.02, prp11,
prp28, mtr4, hca4, prp16, rvb1, tlh2, prp22, ptr8, fml2, dbp2, mcm3, dbp8, spb4, mcm4, rpm2, rok1, mcm5, hrq1, tlh1, pfh1, srs2, ste13, pku70, rqt2, rad50,
fbh1, mcm7, fal1, uap56

GO term: helicase activity
Catalysis of the reaction: ATP + H2O = ADP + phosphate, to drive the unwinding of a DNA or RNA helix.
Identifier: GO:0004386
Synonyms: ATP-dependent helicase activity
Parent terms: is a nucleic acid conformation isomerase activity; is a catalytic activity, acting on a nucleic acid; is a ATP-dependent activity
Child terms with annotated genes: DNA helicase activity (28); RNA helicase activity (44); DNA/RNA helicase activity (5)
